Organism: Homo sapiens
Source: RegNetwork

Targets (3):
PGR, PDCD5, PMAIP1

Regulator: KLF9 (KLF transcription factor 9)
